GO term: low-density lipoprotein particle clearance
Species: Gallus gallus
Database: Gene Ontology annotations
Description: The process in which a low-density lipoprotein particle is removed from the blood via receptor-mediated endocytosis and its constituent parts degraded.
Identifier: GO:0034383
Synonyms: LDL clearance
Parent terms: is a plasma lipoprotein particle clearance
Aspect: biological process
Evidence codes: IBA biological aspect of ancestor; IEA electronic annotation

Genes annotated directly (1):
- CD36 (CD36 molecule): involved in, IBA; IEA

Genes annotated directly: involved in, IEA (5):
ADIPOQ, APOB, DGAT2, LDLRAP1, SCARB1
